Organism: Caenorhabditis elegans
Source: WormEnrichr library PPI Hubs BioGRID 2018
Set type: interaction partners of the named gene

Genes (11):
madf-5 axl-1 CC8.1 mac-1 pry-1 AXIN1 sqst-1 gst-20 lelo-1 ztf-26 sld-2

Set: gsk-3
